Relations of Homo sapiens PLAAT1 in MSigDB transcription factor motif sets, through Pathway Commons

PLAAT1 has its expression controlled by MEF2A; NF1.